Organism: Sus scrofa
Source: Gene Ontology annotations
Aspect: biological process
Evidence codes: IEA electronic annotation

Genes annotated directly: involved in, IEA (6):
EDNRA, ENG, ADM, HES1, EFEMP2, HEY2

Further genes annotated to more specific terms (1):
NOTCH1

GO term: vascular associated smooth muscle cell development
The process aimed at the progression of a vascular smooth muscle cell over time, from initial commitment of the cell to a specific fate, to the fully functional differentiated cell. A vascular smooth muscle cell is a non-striated, elongated, spindle-shaped cell found lining the blood vessels.
Identifier: GO:0097084
Synonyms: vascular smooth muscle cell development
Parent terms: is a muscle cell development; part of vascular associated smooth muscle cell differentiation
Child terms with annotated genes: cardiac vascular smooth muscle cell development (1)
